Organism: Mus musculus
Source: miEAA, GO Annotations indirect mature

microRNAs (6):
mmu-miR-146a-5p mmu-miR-15a-5p mmu-miR-1a-3p mmu-miR-23b-3p mmu-miR-7b-5p mmu-miR-9-5p

microRNA set: glomerulus vasculature development (GO:0072012)
